# oxidoreductase activity, acting on metal ions, NAD or NADP as acceptor

Organism: Homo sapiens
Source: Gene Ontology annotations
Aspect: molecular function
Evidence codes: IDA direct assay

Catalysis of an oxidation-reduction in which the metal ion is reduced and NAD+ or NADP+ acts as an electron acceptor.

Genes annotated directly (1):
- MTRR (5-methyltetrahydrofolate-homocysteine methyltransferase reductase): enables, IDA PMID:17892308

Further genes annotated to more specific terms (4):
- MMACHC (metabolism of cobalamin associated C)
- STEAP2 (STEAP2 metalloreductase)
- STEAP3 (STEAP3 metalloreductase)
- STEAP4 (STEAP4 metalloreductase)

Identifier: GO:0016723
Parent terms: is a oxidoreductase activity, acting on metal ions
Child terms with annotated genes: cupric reductase (NADH) activity (3); [methionine synthase] reductase (NADPH) activity (1); cyanocobalamin reductase (cyanide-eliminating) (NADP+) activity (1); ferric iron reductase activity (3)
